Organism: Caenorhabditis elegans
Source: WormEnrichr library GO Cellular Component AutoRIF Predicted zscore
Set type: genes predicted for the term from their co-expression with genes already linked to it

Genes (200):
meg-4, gfat-1, mre-11, ima-2, npp-9, cpb-3, npp-10, ifet-1, Y57A10A.31, tbcd-1, F26F2.7, pole-1, sep-1, puf-10, oops-1, memi-3, T24D1.3, wdr-5.3, hsr-9, F54E12.2, zwl-1, gpd-1, mex-5, gld-1, cdc-25.1,
wago-1, usip-1, Y41D4B.4, glp-1, lex-1, pgap-1, pold-1, C49F5.6, pqn-59, cept-2, drp-1, parp-1, Y56A3A.16, egg-6, usp-4, ubq-1, K12D12.5, rcor-1, gla-3, klc-1, W06B4.1, uba-1, elli-1, mel-28, athp-1,
samp-1, R04D3.3, marc-3, picc-1, sqv-5, F23D12.2, ced-3, C50E3.5, tbc-2, ufd-3, usp28, efa-6, K11H3.4, larp-5, cpar-1, Y48G1C.8, rev-3, puf-5, F56C9.10, ptr-2, scc-1, mut-7, memi-2, F43D2.2, nasp-2,
zyg-11, gldi-5, imb-2, npp-3, T07C4.3, hpo-40, dagl-2, C32D5.10, C50B6.3, cgh-1, M106.2, ztf-20, rskn-1, ergo-1, trcs-2, spn-4, cye-1, cyp-31A2, inpp-4B, nos-1, sumv-1, puf-6, ntl-2.2, crml-1, rif-1.1,
cbd-1, F31F6.2, hcp-1, meg-2, C27D9.1, gon-14, imb-3, lotr-1, pup-2, gsox-1, npp-7, mex-1, klp-19, rnr-1, rga-3, orc-1, rpn-2, wee-1.3, cey-2, maph-1.2, memi-1, tim-1, H04D03.2, cey-3, nefr-1,
cdc-48.1, F33E11.3, npp-14, F31F6.3, era-1, Y43E12A.3, wago-4, isw-1, puf-3, cpg-1, acly-2, W04A8.6, gpd-4, meg-1, dgtr-1, gyg-2, plk-3, par-4, icp-1, msh-6, kin-4, dna-2, pod-1, ent-5, ubxn-6,
gfat-2, F26G1.1, uba-2, F56C9.6, acs-13, npp-8, C08F8.3, mcm-2, xnd-1, C06A1.4, srgp-1, T19B4.5, mrp-4, K09E3.7, gln-5, ptc-1, perm-1, deps-1, cdk-2, abi-1, D1044.6, F31F6.1, puf-11, F19B10.5, plk-1,
C01F1.6, gld-4, puf-7, hrde-1, Y65A5A.2, rme-2, egg-4, rpn-1, rnp-8, ari-1.4, hat-1, mrp-7, egg-1, nemp-1, lin-36, unc-71, zyg-9, ani-1, egg-3, ima-1, zif-1, egg-2, mip-2, gld-3, oma-2

Gene list: pronucleus (GO:0045120)
